Compounds and their targets, DrugCentral
Organism: Leishmania donovani

alendronic acid: Farnesyl pyrophosphate synthase (Q0GKD7; pKi 7.02; enzyme)
incadronic acid: Farnesyl pyrophosphate synthase (Q0GKD7; pIC50 6.8; enzyme)
pamidronic acid: Farnesyl pyrophosphate synthase (Q0GKD7; pKi 6.72; enzyme)
risedronic acid: Farnesyl pyrophosphate synthase (Q0GKD7; pKi 7.77; enzyme)
zoledronic acid: Farnesyl pyrophosphate synthase (Q0GKD7; pKi 7.96; enzyme)
